# plasma cell differentiation (GO:0002317)

Organism: Rattus norvegicus
Source: miEAA, GO Annotations indirect mature

microRNAs (1):
- rno-miR-127-3p
